Organism: Homo sapiens
Source: DisGeNET, all sources
Class: Disease or Syndrome

Score below 0.1, mostly text-mined (17):
SELENOP, CAT, CD6, CTSS, ACE, HLA-DRB1, MMP2, MMP9, MPO, SOD2, TIMP1, TIMP2, TNF, TXN, ASF1A, NCOA5, RBM45

Disease: Aortoiliac occlusive disease
UMLS: C1306762
